Relations of Homo sapiens EFHB in MSigDB transcription factor motif sets, through Pathway Commons

EFHB has its expression controlled by CRX; ELF2; ETS2; FOXF2.